# MPTP

Organism: Homo sapiens
Source: DSigDB
Evidence: ChEMBL activity

Targets (1):
- MAOA (monoamine oxidase A)
